# Elf5 (E74-like factor 5)

Organism: Mus musculus
Source: TransmiR v3, ChIP-seq

Level 1: binding at a predicted promoter (139):
- mmu-mir-101c
- mmu-mir-103-1
- mmu-mir-10a
- mmu-mir-1195
- mmu-mir-12181
- mmu-mir-12187
- mmu-mir-12192
- mmu-mir-12194
- mmu-mir-12196
- mmu-mir-12201
- mmu-mir-1249
- mmu-mir-130a
- mmu-mir-133a-1
- mmu-mir-143
- mmu-mir-145a
- mmu-mir-146b
- mmu-mir-152
- mmu-mir-181a-2
- mmu-mir-181b-2
- mmu-mir-1894
- mmu-mir-1901
- mmu-mir-1902
- mmu-mir-1903
- mmu-mir-1904
- mmu-mir-191
- mmu-mir-1930
- mmu-mir-1934
- mmu-mir-1936
- mmu-mir-193a
- mmu-mir-193b
- mmu-mir-1941
- mmu-mir-1942
- mmu-mir-1953
- mmu-mir-199a-2
- mmu-mir-1a-2
- mmu-mir-205
- mmu-mir-214
- mmu-mir-219a-1
- mmu-mir-21a
- mmu-mir-21c
- mmu-mir-23b
- mmu-mir-24-1
- mmu-mir-26b
- mmu-mir-27b
- mmu-mir-2861
- mmu-mir-28a
- mmu-mir-28c
- mmu-mir-29b-2
- mmu-mir-29c
- mmu-mir-3057
- mmu-mir-3063
- mmu-mir-3064
- mmu-mir-3076
- mmu-mir-3079
- mmu-mir-3080
- mmu-mir-3083b
- mmu-mir-340
- mmu-mir-342
- mmu-mir-3569
- mmu-mir-365-1
- mmu-mir-378a
- mmu-mir-3960
- mmu-mir-425
- mmu-mir-455
- mmu-mir-5104b
- mmu-mir-5108
- mmu-mir-5124a
- mmu-mir-5132
- mmu-mir-5620
- mmu-mir-5621
- mmu-mir-5624
- mmu-mir-582
- mmu-mir-6236
- mmu-mir-6368
- mmu-mir-6374
- mmu-mir-6385
- mmu-mir-6396
- mmu-mir-6399
- mmu-mir-6403
- mmu-mir-6417
- mmu-mir-6539
- mmu-mir-6541
- mmu-mir-6546
- mmu-mir-664
- mmu-mir-674
- mmu-mir-677
- mmu-mir-6908
- mmu-mir-6919
- mmu-mir-6921
- mmu-mir-6922
- mmu-mir-6924
- mmu-mir-6927
- mmu-mir-6928
- mmu-mir-6929
- mmu-mir-6935
- mmu-mir-6941
- mmu-mir-6947
- mmu-mir-695
- mmu-mir-6953
- mmu-mir-6974
- mmu-mir-6978
- mmu-mir-700
- mmu-mir-7001
- mmu-mir-7004
- mmu-mir-701
- mmu-mir-7015
- mmu-mir-7018
- mmu-mir-7023
- mmu-mir-7045
- mmu-mir-705
- mmu-mir-7060
- mmu-mir-7063
- mmu-mir-7068
- mmu-mir-7079
- mmu-mir-7087
- mmu-mir-709
- mmu-mir-718
- mmu-mir-7212
- mmu-mir-7237
- mmu-mir-7241
- mmu-mir-7650
- mmu-mir-7654
- mmu-mir-7656
- mmu-mir-7657
- mmu-mir-7658
- mmu-mir-7662
- mmu-mir-7678
- mmu-mir-7687
- mmu-mir-7a-1
- mmu-mir-802
- mmu-mir-8098
- mmu-mir-8102
- mmu-mir-8112
- mmu-mir-8113
- mmu-mir-8115
- mmu-mir-8119
- mmu-mir-8120
- mmu-mir-9-2
- mmu-mir-9768

Level 2: binding at a promoter supported by high-throughput data (57):
mmu-mir-1198, mmu-mir-140, mmu-mir-146a, mmu-mir-185, mmu-mir-1951, mmu-mir-207, mmu-mir-219b, mmu-mir-3084-1, mmu-mir-30c-1, mmu-mir-30d, mmu-mir-30e, mmu-mir-3101, mmu-mir-320, mmu-mir-3473e, mmu-mir-3473g, mmu-mir-5046, mmu-mir-5104, mmu-mir-5116, mmu-mir-5122, mmu-mir-6418, mmu-mir-6898, mmu-mir-6910, mmu-mir-6913, mmu-mir-6933, mmu-mir-6936,
mmu-mir-6942, mmu-mir-6943, mmu-mir-6967-1, mmu-mir-6967-2, mmu-mir-697, mmu-mir-6970, mmu-mir-6971, mmu-mir-6975, mmu-mir-6984, mmu-mir-6987, mmu-mir-6990, mmu-mir-6999, mmu-mir-7013, mmu-mir-7028, mmu-mir-7029, mmu-mir-7057, mmu-mir-7074, mmu-mir-7075, mmu-mir-7084, mmu-mir-719, mmu-mir-721, mmu-mir-7235, mmu-mir-7655, mmu-mir-7661, mmu-mir-7663,
mmu-mir-7674, mmu-mir-7676-2, mmu-mir-7679, mmu-mir-7682, mmu-mir-8092, mmu-mir-8094, mmu-mir-8103
